Organism: Homo sapiens
Source: MSigDB 2026.2.Hs, GO biological process

Members (159):
A2ML1, ABR, ADAP1, ADCYAP1, ALS2, APC2, ARAP1, ARFGEF1, ARHGAP11A, ARHGAP42, ARHGAP44, ARHGEF16, ARHGEF5, ARL2, ARPP19, ASAP3, ATP5IF1, BCAR3, BCR, BMP2, CCDC125, CDK5RAP3, CHP1, CHP2, CORO1C,
CR1, CRB2, DAB2IP, DOCK10, DOCK11, DOCK8, DOCK9, ECM1, ECT2, EPHA4, EPM2A, EPPIN, EVI5, EVI5L, EZH2, FETUB, FGD1, FGD2, FGD3, FGD4, FGD5, FGD6, FGFR1, FGFR2, FGFR3,
FICD, GNAT1, GPR137B, GPSM1, GRN, ITGA6, ITGB1, ITGB1BP1, KLRC4-KLRK1, KLRK1, LRCH1, LRRK2, MAST3, MMP2, MMUT, MTMR9, MTSS2, NDEL1, NET1, NF1, NGEF, NTRK1, NTRK2, ODAM, PLA2G5,
PLIN5, PLXNB1, PLXNB2, PLXNB3, PNLIP, POPDC1, PPP1R17, PRELID1, PROM2, PRSS22, PRTN3, PSENEN, RAB11FIP2, RABGAP1, RACK1, RALBP1, RALGAPA1, RALGAPA2, RALGAPB, RANGAP1, RAP1A, RAP1GAP, RAPGEF1, RAPGEF2, RAPGEF3,
RAPGEF6, RASA4, RASGRP1, RASGRP2, RCC2, RCN3, RGP1, RGS1, RGS10, RGS16, RGS6, RGS7, RGS8, RHOA, RHOC, RHOG, RIC1, RIPOR1, RIPOR2, RRP1B, RTN4R, S100A10, SCRIB, SEMA4D, SEMG1,
SEMG2, SERPINB1, SERPINB13, SERPINB8, SGSM3, SH3BP1, SH3BP4, SIPA1L1, SNX13, SNX18, SNX9, SOD1, SPOCK3, SRGAP2, SVBP, SYDE1, SYDE2, TANK, TBC1D10B, TBC1D15, TBC1D2, TBC1D20, TBC1D30, TBC1D7, THY1,
TIMP1, TIMP2, TMED2, TSC1, URI1, USP17L2, USP6NL, VSIR, ZC3H15

Gene list: GOBP_REGULATION_OF_HYDROLASE_ACTIVITY
regulation of hydrolase activity
Exact source: GO:0051336
